Set: Vitiligo
Species: Homo sapiens
Database: Harmonizome dataset dbGAP Gene-Trait Associations
Description: A disorder consisting of areas of macular depigmentation, commonly on extensor aspects of extremities, on the face or neck, and in skin folds. Age of onset is often in young adulthood and the condition tends to progress gradually with lesions enlarging and extending until a quiescent state is reached. (Experimental Factor Ontology, EFO_0004208)
Set type: trait
Association: gene-trait associations curated from genetic association studies
Measurement: genetic association by data aggregation from genome-wide association and other genetic association studies

Genes (15):
SLC44A4 HCG9 BTNL2 TYR RNASET2 C1QTNF6 RERE LPP UBASH3A IL2RA GZMB SMOC2 PTPN22 ZMIZ1 ATP8B1
